Organism: Mus musculus
Source: TFLink, small- and large-scale evidence

Targets (3):
- Stat3 (signal transducer and activator of transcription 3)
- Jak2 (Janus kinase 2)
- Mitf (melanogenesis associated transcription factor)

Transcription factor: Pias3 (protein inhibitor of activated STAT 3)
